Organism: Homo sapiens
Source: Human Phenotype Ontology gene annotations

Genes with this phenotype in their diseases (18):
- MTOR (mechanistic target of rapamycin kinase): macrocephaly-intellectual disability-neurodevelopmental disorder-small thorax syndrome (OMIM:616638, 3/3)
- RNU2-2 (RNA, U2 small nuclear 2): developmental and epileptic encephalopathy 119 (OMIM:621304, 1/1)
- ATP6V0A2 (ATPase H+ transporting V0 subunit a2): Wrinkly skin syndrome (ORPHA:2834, very frequent); wrinkly skin syndrome (OMIM:278250)
- AIP (AHR interacting HSP90 co-chaperone): Acromegaly (ORPHA:963, very frequent)
- HNRNPK (heterogeneous nuclear ribonucleoprotein K): Au-Kline syndrome (OMIM:616580)
- KCNJ8 (potassium inwardly rectifying channel subfamily J member 8): Cantú syndrome (ORPHA:1517, frequent)
- TBL1XR1 (TBL1X/Y related 1): Pierpont syndrome (OMIM:602342, 6/6)
- PIGN (phosphatidylinositol glycan anchor biosynthesis class N): multiple congenital anomalies-hypotonia-seizures syndrome 1 (OMIM:614080)
- FBXO11 (F-box protein 11): intellectual developmental disorder with dysmorphic facies and behavioral abnormalities (OMIM:618089, 1/20)
- PIGQ (phosphatidylinositol glycan anchor biosynthesis class Q): developmental and epileptic encephalopathy, 77 (OMIM:618548, 1/1)
- ABCC9 (ATP binding cassette subfamily C member 9): Cantú syndrome (ORPHA:1517, frequent)
- HRAS (HRas proto-oncogene, GTPase): Costello syndrome (OMIM:218040)
- ATP6V1B2 (ATPase H+ transporting V1 subunit B2): Zimmermann-Laband syndrome (ORPHA:3473, very rare)
- GPR101 (G protein-coupled receptor 101): Acromegaly (ORPHA:963, very frequent)
- ASXL1 (ASXL transcriptional regulator 1): Bohring-Opitz syndrome (OMIM:605039)
- KCNH1 (potassium voltage-gated channel subfamily H member 1): Zimmermann-Laband syndrome (ORPHA:3473, very rare)
- KCNN3 (potassium calcium-activated channel subfamily N member 3): Zimmermann-Laband syndrome (ORPHA:3473, very rare)
- PRKD1 (protein kinase D1): congenital heart defects and ectodermal dysplasia (OMIM:617364, 1/3)

Genes in whose patients this phenotype was looked for and not seen (1):
- KRAS (KRas proto-oncogene, GTPase): Noonan syndrome 3 (OMIM:609942, 0/7)

Further genes annotated to more specific terms (4):
- BORCS8 (BLOC-1 related complex subunit 8)
- CREBBP (CREB binding lysine acetyltransferase)
- EP300 (EP300 lysine acetyltransferase)
- ERCC6 (ERCC excision repair 6, chromatin remodeling factor)

Phenotype: Deep plantar creases
The presence of unusually deep creases (ridges/wrinkles) on the skin of sole of foot.
Identifier: HP:0001869
Synonyms: Deep wrinkles in soles of feet
Parent terms: is a Abnormality of the plantar skin of foot
Child terms with annotated genes: Deep longitudinal plantar crease (3); Plantar crease between first and second toes (2)
